# sterol biosynthetic process

Organism: Gallus gallus
Source: Gene Ontology annotations
Aspect: biological process
Evidence codes: IBA biological aspect of ancestor; IEA electronic annotation

The chemical reactions and pathways resulting in the formation of sterols, steroids with one or more hydroxyl groups and a hydrocarbon side-chain in the molecule.

Genes annotated directly (4):
- DHCR7 (7-dehydrocholesterol reductase): involved in, IEA
- PMVK (phosphomevalonate kinase): involved in, IEA
- SQLE (squalene epoxidase): involved in, IEA; IBA
- LBR (lamin B receptor): involved in, IEA

Further genes annotated to more specific terms (13):
- ARV1 (ARV1 homolog, fatty acid homeostasis modulator)
- CH25H (cholesterol 25-hydroxylase)
- DHCR24 (24-dehydrocholesterol reductase)
- FDFT1 (farnesyl-diphosphate farnesyltransferase 1)
- FDPS (farnesyl diphosphate synthase)
- HMGCS1 (3-hydroxy-3-methylglutaryl-CoA synthase 1)
- HSD17B7 (hydroxysteroid 17-beta dehydrogenase 7)
- INSIG1 (insulin induced gene 1)
- INSIG2 (insulin induced gene 2)
- LMBR1 (limb development membrane protein 1)
- MSMO1 (methylsterol monooxygenase 1)
- MVK (mevalonate kinase)
- SC5D (sterol-C5-desaturase)

Identifier: GO:0016126
Synonyms: sterol anabolism; sterol biosynthesis; sterol formation; sterol synthesis
Parent terms: is a steroid biosynthetic process; is a sterol metabolic process
Child terms with annotated genes: cholesterol biosynthetic process (16); zymosterol biosynthetic process (9)
